Phenotype: decreased positive regulation of DNA-directed DNA polymerase activity
Species: Schizosaccharomyces pombe
Database: PomBase single-locus phenotype annotations
Description: A regulation phenotype observed in the vegetative growth phase of the life cycle in which positive regulation of DNA-directed DNA polymerase activity occurs to a lower extent than normal.
Identifier: FYPO:0004387
Synonyms: decreased positive regulation of DNA-directed DNA polymerase activity during vegetative growth; reduced positive regulation of DNA-directed DNA polymerase activity
Parent terms: is a abnormal regulation of catalytic activity

Genes whose perturbation gives this phenotype (3):
- cdc23 (MCM-associated protein Mcm10): cdc23-ND3 (partial_amino_acid_deletion, Not assayed or wild type, Enzyme assay data) PMID:14766746; cdc23-CD3 (partial_amino_acid_deletion, Not assayed or wild type, Enzyme assay data) PMID:14766746; cdc23-CD1 (partial_amino_acid_deletion, Not assayed or wild type, Enzyme assay data) PMID:14766746
- cdc6 (DNA-directed DNA polymerase delta Cdc6): cdc6-ts3 (amino_acid_mutation, Not assayed or wild type, Enzyme assay data) PMID:9794798; cdc6-ts1 (amino_acid_mutation, Not assayed or wild type, Enzyme assay data) PMID:9794798
- pcn1 (DNA polymerase delta processivity factor): pcn1-1 (amino_acid_mutation, Not assayed or wild type, Enzyme assay data) PMID:8663159; pcn1-5 (amino_acid_mutation, Not assayed or wild type, Enzyme assay data) PMID:8663159; pcn1-32 (amino_acid_mutation, Not assayed or wild type, cell growth assay) PMID:10449724; 3 more
